alcohol dehydrogenase [NAD(P)+] activity
Schizosaccharomyces pombe, Gene Ontology annotations

Catalysis of the reaction: an alcohol + NAD(P)+ = an aldehyde or ketone + NAD(P)H + H+.

Identifier: GO:0018455
Parent terms: is a oxidoreductase activity, acting on the CH-OH group of donors, NAD or NADP as acceptor
Child terms with annotated genes: alcohol dehydrogenase (NAD+) activity (8); alcohol dehydrogenase (NADP+) activity (11)
Aspect: molecular function
Evidence codes: IEA electronic annotation

Genes annotated directly (1):
- SPOM_SPAC19G12.09 (NADH/NADPH-dependent indole-3-acetaldehyde reductase AKR3C2): enables, IEA

Further genes annotated to more specific terms (17):
- hom6 (homoserine dehydrogenase)
- plr1 (pyridoxal reductase Plr1)
- adh1 (alcohol dehydrogenase Adh1)
- SPOM_SPAC3A11.11C (pyridoxal reductase)
- SPOM_SPBC8E4.04 (aldo/keto reductase)
- SPOM_SPCC663.09C (dehydrogenase)
- yak3 (aldose reductase ARK13 family YakC, implicated in cellular detoxification from family members)
- SPOM_SPAP32A8.02 (xylose and arabinose reductase)
- fmd3 (glutathione-dependent formaldehyde dehydrogenase)
- SPOM_SPAC2F3.05C (xylose and arabinose reductase)
- adh4 (alcohol dehydrogenase Adh4)
- tms1 (hexitol dehydrogenase)
- SPOM_SPAC26F1.07 (NADPH-dependent aldo-keto reductase)
- fmd1 (glutathione-dependent formaldehyde dehydrogenase)
- SPOM_SPBC28F2.05C (xylose and arabinose reductase)
- akr7 (pyridoxal reductase)
- SPOM_SPBC215.11C (aldo/keto reductase family protein)
